Relations of Homo sapiens MESP1 in MSigDB transcription factor motif sets, through Pathway Commons

MESP1 has its expression controlled by FOXD3; FOXJ1; LEF1; NF1; TCF4.